CGB3 (Homo sapiens): relations recorded in MSigDB transcription factor motif sets

CGB3 has its expression controlled by EGR1; EGR2; EGR3; MAZ.